Gene list: Adenoma, Liver Cell (part 1 of 2)
Species: Homo sapiens
Database: Harmonizome dataset CTD Gene-Disease Associations
Link: http://ctdbase.org/detail.go?type=disease&acc=MESH:D018248
Set type: disease
Association: gene-disease associations by manual literature curation
Measurement: association by literature curation

Genes (4197):
HRAS, CDKN1B, CTNNB1, A2M, CYP2B6, EPHX1, GSTM3, CYP1A2, GSTA2, NR1I3, GSTM2, PCNA, ABCC3, CYP1A1, ESR1, HMGCS2, CYP3A5, AHR, NFKB1, CCND1, GSTM1, NQO1, AR, GADD45A, PPARA,
NR1I2, HMGCS1, GLUL, IGF1, CDKN1A, CFB, ALDH1A1, ABCC2, MYC, TSC22D1, LPL, CTSL, POR, GSTA3, SERPINE1, PCK1, TTR, SPP1, IGFBP1, SULT1A1, GCK, VIM, SCD, CYP7A1, HNF4A,
DDIT3, SREBF1, SOD1, DUSP1, ACOX1, AFP, ASB13, CDH1, HSP90B1, CYP2E1, EGR1, PDK4, SLC6A6, G6PC1, JUN, CPT1A, CYP3A4, APOE, CYP2F1, ARG1, DBP, OTC, PPARG, TP53, GPX2,
IGFBP2, F7, CAT, EHHADH, ENPP2, GSTP1, MGST3, MCM7, IRF7, TNF, STAR, CASP3, FABP1, CCNG1, APOA4, MDM2, ABCC4, GSTA4, BAX, HPRT1, ACSL1, FASN, TXNIP, MSMO1, SLC10A1,
GSTA1, F10, HSPB1, GSR, HSPD1, RRM1, PROC, CDH2, HSPE1, INSIG1, CBR1, CYP17A1, VEGFA, ALAS1, ACSL5, NUPR1, TPM1, HAL, SQLE, HMGCR, TXNRD1, SLC3A2, TGFBI, CD36, PSMB9,
GSTT2, HMOX1, APOA1, FN1, CFH, PAPSS2, ADH1A, KLKB1, NHERF1, NNMT, VCAM1, BCL2, PSMB5, COL1A2, SDS, CXCL12, SLC22A5, OPLAH, ABCB1, GHR, CYP3A7, PTMS, WNT5A, SDC2, ALCAM,
HADHA, GCLC, GADD45B, ESR2, CYP19A1, PEMT, CYP4B1, SGMS1, HSPA4, PC, S100A16, SYNPO, CCNE1, UGT2B17, FDPS, FKBP4, PTPRD, SLC40A1, GSS, GOT1, LY6E, CCNA2, RHOB, FMO1, AMBP,
ALPL, GPAM, HSD3B1, ABCC6, CHKA, SMC2, MKI67, ASS1, PDIA3, NR3C1, IGFALS, FADS1, OAT, ELF3, E2F1, IL6, SLC25A30, UGDH, C1S, SLC2A2, PON1, KRAS, HGF, AKR1D1, ACAA2,
CPT1B, CCNB1, PSMB3, ABCG1, GAS6, PTGS2, GJA1, STAT1, GPT, XDH, PSMA7, TF, APCS, LGALS3, INHBE, TFRC, FABP4, PPARGC1B, DNMT3A, TGFBR2, HSPH1, PDCD4, SCD5, SLC25A4, LDHA,
HSP90AA1, HSD17B4, ENPP3, ATP5F1B, S100A8, NFE2L2, NUCLEOLIN, EIF2S2, RCAN2, EPHX2, CYP7B1, VLDLR, APEX1, INMT, POLG2, ANXA3, DDAH1, TSPO, HSPA1A, TGFA, ANXA5, CDC34, RAPGEF4, IMPACT, PCTP,
ALB, IGFBP3, CKB, AKR7A3, ELOVL6, ST3GAL1, CDO1, ACAT1, WNT4, PCSK6, MKNK2, EGF, CITED2, LSS, CHPT1, PRKCA, RACGAP1, RPSA, CYP2C8, NRP1, FGA, DMBT1, KIF22, CCT3, DLAT,
DAP, HPGD, MCM6, ME1, THRA, ACADM, DIO2, AOX1, ACOT1, ANKH, PSMB10, HSP90AB1, SLC2A1, GNMT, EIF5, PSMA5, KPNB1, CELF2, SLC25A10, DNAJB1, INHBA, HSPA5, PRLR, ATF3, PTN,
MAPK14, COL1A1, EPCAM, CYP11A1, ATP6V1A, C9, ABCB4, DIO1, CTSB, PEX11A, NAT2, EMP1, HERPUD1, YWHAB, ITIH3, CSRP2, UGT1A6, GAD2, GADD45G, LOX, MATR3, IGFBP4, GPX1, TNFRSF21, LGALS3BP,
FOS, IGF1R, SERPINC1, PLG, MMP3, MAPK3, NR1D1, ST6GAL1, LUM, PDZK1, CPS1, PPARGC1A, FOSL1, HSPA9, CCL2, CALR, PSMB8, KYNU, PKLR, GJB1, AGTR1, KLF10, PSMA4, HNF1A, YBX3,
MAPK1, CTPS1, KRT23, TARS1, ECH1, MARCKS, CP, UBL3, PSMB4, PLTP, RSAD2, ADH4, STMN1, CDK4, ANGPTL2, PIGR, RAB30, DCN, CYP51A1, DPP4, TNFSF10, ALDH1B1, TMSB10, ACADL, PSMC5,
CDC20, F2, FABP3, THBS1, OASL, CELA2A, CA3, MBD1, TEK, PIM1, CXCL10, APOA2, CD47, PLA2G12A, FGG, PHB1, DDX21, ABCG5, DUSP6, GMNN, SERPINA7, CYP26A1, CCNG2, TGFB1, KDR,
GLB1, TSPAN8, GLUD1, PNPLA2, ENC1, RTN4, GRINA, FADS2, APRT, GULOP, IL1B, ANGPTL4, IRS1, ABCG8, ALDOB, SMAD2, IGF2, KRT8, SCPEP1, HMGB2, SLC1A2, IL10, NR1D2, SELENOP, G0S2,
PLIN2, GSTT1, FHL2, DECR1, APOA5, ALDOA, COL3A1, DUT, LPIN1, MGP, CDK2, SERPINA6, GYS2, ICAM1, GSTM4, CUX2, EGFR, ABCB11, RGS16, RORA, MMP2, SDC1, IL4, DSP, LRG1,
ST3GAL5, CCN2, ACTA1, PROM1, JUNB, PXMP4, G6PD, GCNT2, MASP1, RB1, UGT1A1, DCT, EIF1, MAF, SFPQ, IDI1, PTTG1, CYB5A, EEIG1, PHB2, HYAL1, SLC45A3, SLC38A2, COL18A1, BMP7,
TK1, TRIB3, RGN, GLRX, LCN2, PGD, CLU, MAPT, H19, MGMT, CHEK1, NT5DC2, UBC, TCF4, ACTG1, SLC1A3, ATF4, ALAD, SDC4, CDK1, CHORDC1, CCL5, SULT2A1, NR1H4, PSMD14,
SLC16A2, CTSC, PDIA4, LIPC, CAV1, C3, PARP1, CEBPB, SCARB1, CD14, PSMD12, ENTPD5, SLCO1B3, BGN, CYP1B1, SMAD7, TIPARP, DDIT4, TJP1, NR0B2, CD24, SULT1E1, FOXA3, PCSK5, ENPP1,
IRF9, GAS1, SPARC, MMP7, CTSD, SLC4A4, AHSG, VCP, ATP8B1, MX2, PNRC1, CROT, CSRP3, TAT, CES2, CAPN2, KRT4, CFI, CYP8B1, SLC22A7, SLC37A4, GSTM5, RELA, PLPP3, SLC20A1,
DUSP5, SERPINF2, CYP4A11, DMGDH, BHMT, HSD11B1, TIMP1, APOC1, CDK2AP2, RESP18, NDUFB2, HMGN1, SIGMAR1, PSMA1, COQ8A, LHB, RBP1, P4HB, ARL4A, PUS1, PARP14, CLDN3, SRM, MCM4, CBFA2T3,
AKT1, NPM1, COL5A2, CEBPA, F11, DACT2, KRT18, CYBA, DNAJB4, PSMB1, HPX, SERPING1, CDT1, MMP11, UCK2, KLF12, FMO5, KRT19, DNAJA1, FABP5, CASP9, APOB, NAT8, B4GALNT1, EPDR1,
ATP11C, SRD5A1, CKS1B, PSAP, AVPR1A, BCL2L11, SLK, NUP153, ABHD5, GPLD1, GNL3, DDC, ID1, IER3, ACLY, TP53INP2, THRSP, SERPINA1, COX6C, NAP1L1, CD82, ZFP36L1, TACC3, TRIP13, SRXN1,
PLK2, CCNB2, TFPI, CXCL14, MGST1, AK4, MUC1, FGB, SMPDL3B, PNLIPRP1, PPP1R15A, FUBP1, ACACB, CDCA8, CMPK2, SGK2, GPD2, SLC38A4, CD151, NRTN, ATP6V1D, ACOT2, RNASE4, COL6A3, FAM107B,
HSPA8, HSPA1B, TGFB2, LIG1, ATF5, NFIB, ECM1, CLCA1, CA2, RIDA, SYNJ2, PPM1A, PPP2R2A, RRS1, ETFDH, DNAJC15, CELA1, PPM1K, BYSL, ENPP5, CYB5R3, CENPA, CCL21, NDRG1, SOCS3,
CYCS, IFRD1, B2M, DNAJB9, ITPR1, NOS2, TOP2A, PTEN, GDF15, ACY1, PRKD3, PPP1R3C, EGLN3, ANPEP, UPP1, BAAT, IDH2, GLS2, ECI1, LEF1, UBE2C, MCM2, BAD, CYP2C9, CISH,
APP, BLVRB, AKAP8, C2CD2, SLC6A13, GGT1, C1QB, DNAJC3, ATP5PO, ABCC9, ITIH4, SGO1, HELLS, SLC2A5, PHLDA1, CASP8, OLFML1, RRP1B, PHKG2, PLIN5, TAP1, MTHFD2, SLC27A2, SEC61A1, HNRNPU,
NR2F6, SFXN1, PON3, FCGR2A, RPS3, STAT3, F2R, MMP14, LEPR, FAS, PROS1, SLC29A1, AQP1, COL6A2, GNA13, HBA1, ZEB2, TNNC1, DHRS3, KIF23, CTH, MAD2L1, F5, GBP2, CCN3,
ACAA1, FZD7, CRIP2, GSK3B, NFKBIA, DNTT, CD74, UBA5, FDFT1, NKTR, DPYS, ATP6V0E2, ODC1, PLA1A, IFITM3, MBNL2, HAO2, IFNG, CTSS, AQP9, TKT, CHAC1, HDC, DHFR, EFNA1,
AGXT, GPC1, DKC1, ALDH1L1, HIGD1A, DNAJA2, IVD, ENPEP, MBL2, BCL2L1, KLF6, CD5L, EIF1AX, PRODH2, STIP1, ANXA4, KIF2C, CHAF1B, S100A10, NME1, PRKCZ, UGT2B10, ANAPC5, ALDH2, UPP2,
UBA7, FASTKD4, PCK2, KCNN2, GPAT3, SPON1, ILK, MTSS1, PGRMC1, PALLD, SPHK1, SLCO2A1, SERPIND1, ADH7, WSB1, KMT2A, TES, FOXQ1, GBE1, HSD17B2, MME, PDIA6, CD9, ADRB3, LYAR,
RFC1, CYP2C18, NXF1, BANF1, BTD, TPM3, GJB2, PSMD1, AXIN2, CCT2, PSME1, ATP2A2, CYP4F8, ACTA2, TXN, MR1, NBR1, NPR2, INTS6, ACOX2, SLC27A1, TPD52, CYP2S1, SULT1B1, CASP6,
EZR, PTGS1, MAOB, TIMP3, RAD51, DYNLL1, H3-3B, PSMC2, LDHB, IFIT2, NSDHL, SOCS2, SLC17A1, TENM3, MYO1D, CD200, GRHPR, MPDZ, HSD11B2, MET, NFIL3, SAT1, MT2A, UGT2B7, PTGIS,
PLSCR1, TNFAIP2, CCN5, POLD1, RHOA, NCOA2, PHGDH, GRN, PER2, SERPINH1, HADH, ARNT, ID3, NCAPH, PLK4, ZBP1, DDX39A, CRIM1, EHD4, SEC63, VASN, GCLM, LDLR, PDK1, CX3CL1,
LTF, ORM2, SHCBP1, TNS1, ASF1B, RBBP4, SOD2, SLC7A5, BRCA2, APOC4, TGM2, TLR2, PTPN21, MYBBP1A, PSMD6, KHK, SRPRA, CLOCK, PAPOLA, HAT1, HSD17B3, CKAP2, EEF1G, LMCD1, SPAG5,
PRKAA2, PAICS, TFF3, HSD17B1, FST, ATP1B1, MCM5, ASNS, NUF2, AKAP9, MYH10, ELOVL5, UOX, SERPINA3, ME3, EXOSC8, LTBP4, BCKDHA, LY6D, TUBB4B, LACTB2, SH3BP5, CDV3, ADRA1B, MAPK8,
RRM2, DNMT1, PEBP1, PSMA2, NRAS, CES3, KIF20A, HLA-A, PGS1, FBXL3, PRPF6, H3C8, SEMA3F, MMP9, CCND3, ARPP19, ITIH2, PLPP2, CARD10, DEFB1, FGD4, PLK1, TNC, UNG, CYP26B1,
CIDEA, KLF9, TGFB3, EBP, MAPKAPK2, TUBB2A, INSIG2, ADD3, PITPNC1, CLMN, ENTPD2, GALK1, HEXA, KLF13, TOR3A, HSD17B7, BMAL1, PLK3, INHBB, NFIA, C8G, MAN2B2, ZNF395, A1BG, SLC25A47,
PEX5, BRCA1, ADCY6, FANCC, PDE2A, KRT13, ASGR1, RPS15A, PCP4L1, PAH, KRT17, HIF1A, NCOA1, CYP2C19, ABCC1, RELN, NEDD4L, AHNAK, S1PR1, S100A13, POLD4, CPD, SULT1C2, CD3D, TACC1,
MACF1, TM4SF4, MAPRE1, AKAP1, CLTB, PTPRE, TMEM53, NRBF2, CDC6, ALDH3A2, SGK1, PDGFRA, HNRNPAB, CBX3, HPD, PGM3, DBT, MOGAT1, ACP3, C2, NGEF, LPIN2, LYN, RPL6, PLOD2,
ECHS1, CENPE, BCAT1, SCP2, LIFR, CES1, FAM3D, NAMPT, DHCR7, ENO1, SC5D, IKBKG, KLHL24, TUBB6, RRAD, CCND2, TFF1, IL15RA, AMY2A, PAK1IP1, KCTD12, TMED2, PPP1R3B, PSEN2, SARDH,
NUDT1, PROX1, MCL1, SLCO2B1, MAT2A, FABP7, AGTR2, SPC25, CEACAM1, AURKA, EIF2S1, SLC22A1, NOTCH1, PYGL, FGF21, ECT2, IFIT3, ATP2B1, BTG2, ACADSB, TIMM10B, SPTLC2, MEST, MID1IP1, P4HA2,
PZP, LEP, PGK1, CLEC4F, LDLRAD4, BRAP, SETD4, GLYAT, RBBP9, MTMR6, HSPA4L, ACSL4, PSMB7, NFYB, CD52, TCN2, RRAS, DDT, GAS5, PPM1B, FEN1, MAFB, NDRG2, SLC1A5, SLC16A1,
AKAP12, RIF1, NID2, TSKU, HACL1, HES6, UGP2, RHOQ, COX7C, EFNB1, CD44, DNAJC21, SFN, ORMDL3, MPP1, FAM110C, TRAM2, STK24, FKBP5, PLA2G7, SLC31A1, ACSL3, FAAH, PPAT, MRPS6,
SLC13A2, FBXO30, MMD, PSMC1, LTBP1, RPN2, FGFR2, NFKBIZ, NRIP1, NREP, RAD51AP1, ATP5F1A, LBP, LCAT, RBL2, FOXO3, SHBG, AGT, SQSTM1, FOXM1, RBP4, IGFBP6, RBP2, SHISA5, PNRC2,
AFM, TLE2, SAT2, EMP2, FBP2, HSD17B11, RHEB, CACYBP, FBLN2, DDR1, BMF, DLC1, HSDL2, IL1R1, THRB, GATM, PRDX2, MVD, IRF1, GATA4, PSMB6, SERPINB9, RPS27, GARS1, IFI44,
ASL, LGALS8, ETFA, PSMC6, ATP2B2, AMY2B, RGS4, RARB, PDGFA, RPS21, NIPAL2, SAR1B, C4BPB, MEIG1, PRMT7, BBS2, ORC6, COMMD3, CXCL8, VWF, NEDD9, IFIT1, STEAP4, RPS3A, RDX,
ITPR3, CADM1, PPARD, TUBB, HSPB8, CPT2, BID, AQP7, KRT14, IFI27, ACADS, GK, CMBL, SPSB1, POU2F1, SLC25A5, RPL23, DES, UGCG, GAL, LYPD1, IRAG2, CLIC3, RBM8A, GALNT2,
GRPEL2, AGFG1, ZNF354A, RCOR3, TUBE1, GNPDA1, NADK, BCL6, TYMS, HSD17B6, GRK5, ANK3, TIMELESS, PSMC3, LASP1, ZNF655, ACSM2A, CYP4F12, SLFN13, VBP1, SPRR2D, RAN, UHRF1, MAFF, STOM,
HNMT, CXADR, PCBP4, BRD3, CSAD, UBB, SLC25A22, MAD1L1, CAD, TTC39C, RCBTB2, RCL1, IDE, STRN3, ATP5MC1, SUCLG1, MT1A, PLA2G2A, SELENBP1, STC2, PLA2G4A, ADRB2, TUBA1A, C4B, COX5B,
AZIN1, GRB14, SLC13A3, IL1RAP, RRAS2, KCNJ8, RPS27L, TMPO, CBS, AP2B1, TMED3, AHCTF1, RSL1D1, PADI2, TFCP2L1, PARP9, SRSF7, UGT2A3, BET1L, ITGB1, ABCA1, SLC23A2, WFDC2, SHMT1, COL12A1,
PDLIM1, GDA, STAT2, FBXW9, COL26A1, COX5A, PFKL, BDH1, PRDX4, SORL1, F8, SULT1D1P, SPART, RPL4, TAF9, MXD4, NPEPPS, NSFL1C, LPGAT1, LONRF3, GTPBP4, DDOST, TNK2, ATP9A, SAA4,
CKS2, PDK2, SERPINB5, PHYH, EPOR, DST, PRKACA, ANG, SPON2, SRC, CALM1, GSTO1, NUSAP1, MCM3, TLE5, BCL2L13, TNKS2, ARL3, C8A, TMBIM1, CLIC5, BMP2K, ARSB, CCT8, DEPTOR,
CDS2, PSMB2, USP18, TXNL1, CDCA5, SLC34A2, MAFK, TDO2, SELENOW, EIF2AK2, IVNS1ABP, FTH1, CRP, BUB1, MMP12, NCF2, PMP22, POLRMT, PDIK1L, MAP2K1, LYZ, ASPH, IER5, PRMT1, FMO2,
SLC6A3, PSAT1, PTP4A1, BDNF, ACSM1, ADIPOR1, SLC38A3, CHCHD6, CPA1, KIF4A, SLC27A3, LIMK2, LIMK1, TMEM176B, ACP2, FKBP11, CTSH, CCN1, BCLAF1, YWHAG, MTUS1, CD59, GRB10, TCF19, USP2,
PBLD, DOCK9, QDPR, PSMD7, SLC14A2, CNDP2, ITIH5, CTPS2, DEDD, SMOC1, TSPAN4, PGR, SUPT5H, GAPDH, UBQLN4, TMEM9, DESI1, PDXK, IL5, DHCR24, NEAT1, MN1, TLE1, RPIA, DEGS1,
PANK1, NR5A1, DCLK1, GNB1, NINJ1, ISG20, IL2, CDKN3, CXCL5, CYP27A1, CDC25B, IGF2R, ROCK1, PRIM1, XPC, SMAD1, CLK1, TFDP1, HADHB, SRSF1, ANLN, SPRED1, SH3GLB1, MRAP, DPT,
INPP5A, RCN2, RETREG1, PIPOX, RBBP7, IQGAP3, ATG2B, SMPD3, SULF2, PSRC1, MX1, FABP2, FOXA2, SLC6A9, PTPRF, AREG, CD80, ABCD3, HSD3B2, TSHB, FXR1, TBK1, MST1, REEP5, FCGRT,
FGFBP1, GALNT10, SMTN, COL15A1, TENT5C, SERPINA10, RPL41, RNF13, CRYAB, CXCL1, BTG1, GAD1, BHLHE40, ACADVL, SERPINF1, POSTN, SLC39A8, C1QA, ORM1, TSC22D3, F3, MSMB, GCGR, AQP8, BAIAP2,
MAN2B1, FXYD1, SLC23A1, PDLIM3, ENAH, PTPRJ, ABHD14B, KIF5B, ELOVL1, TBP, LRRFIP2, NOP58, ARHGEF19, GGNBP2, ARF4, CACHD1, GSTZ1, HTATIP2, COL5A1, IL33, ZMAT3, HTRA1, NFIX, ERBB2, MFGE8,
RND1, AXL, NOL3, BEX3, PKIB, BAIAP2L1, DDX6, SPINT2, ADIPOQ, NR1H3, ELF1, BCL3, ACTC1, ALAS2, NCAM1, NR2F2, MAP2K3, SERPINE2, IFNGR1, BIRC5, LMNA, DPYD, HGFAC, ACTB, ID2,
SERF2, DLX5, ABCB7, STBD1, CPOX, PPP1R1A, FGD6, KHDRBS3, MMD2, PICALM, LMTK1, CTSE, ERP29, THY1, PRPS1, SMAD4, ARRDC3, UPB1, CXXC5, CCN4, ADAMTS9, OSBPL1A, NCALD, ACOT4, AASS,
PCCA, CRAT, GSTK1, ABCG2, XRCC5, FGF9, RBL1, CCL11, GPX4, SERPINB1, BDH2, DEK, EIF3C, TP53INP1, PMVK, NDUFA5, CAPNS1, NAB1, NUCKS1, SMPDL3A, PFKP, POLE2, AURKB, STRAP, SIAH1,
WWC2, TBC1D16, SMYD5, CD8B, KLHL25, SETD7, ACY3, FAM89A, PARP16, ETNK2, ADAMTSL4, UCP2, NOS3, ADIPOR2, MAT1A, DAB2, UBD, GPD1, TRIB1, MDH1, CPEB4, EAF2, PLAC8, MYCBP2, GCH1,
BRD2, NRG1, GALM, OXT, SPINK1, AACS, MYBL1, CRYM, C6, DECR2, FLT1, CCNE2, CDCA3, AQP3, CADPS2, SORBS2, ACTN4, GPC3, NECTIN3, HNRNPR, RANGAP1, UBQLN1, PFN1, CENPK, TEF,
ARHGEF3, ATP6V1B2, IRF3, NDUFAB1, CYP39A1, RAB3D, ETS2, EZH2, SNHG11, NSD3, NEK7, SEC22B, ACSM5, TULP4, PAFAH1B2, VPS37B, SENP7, HYI, RSF1, ACHE, NEK2, SDHA, RASSF1, ITGA1, AADAT,
CD53, DHX9, WDHD1, CPQ, SLC51B, ARID5B, TPMT, PSMA6, MAP1LC3A, RNPEP, SLC41A2, ATXN3, ZYX, ACBD3, JMJD6, CCNH, FTCD, CRY1, ADORA1, RIGI, LMAN1, TOPBP1, PPP3CA, RND3, ETS1,
NT5E, EPB41L2, CTSF, ETFRF1, RRP9, ERCC8, VNN3P, MRPS25, PAQR7, FER, SLFN5, AP3S1, AGFG2, SERPINA12, CDH6, ACOT8, PEX1, NPNT, IGFBP5, CSTB, PER1, E2F8, GATA6, PRL, PRNP,
JPT1, COX6A2, PSMD4, APOM, CAVIN2, NOP56, NUDT7, LIMA1, PTPRG, SACS, ELOVL3, ITGA6, PRC1, CREBBP, JUND, CFD, SYN1, DBI, ACAT2, DAXX, PON2, SRSF3, CYFIP2, SIAH2, EI24,
CRELD2, TCF3, MANF, HEPH, RPS6KA2, IRF6, BLNK, SEPHS2, ADAM11, RASA2, KYAT3, TUBA1C, SUCNR1, ITSN2, CDC5L, SLC25A51, TWF2, SDSL, RDH16, RASSF7, PNPT1, CCNF, MSH6, HBEGF, CASP2,
RAF1, EVI2A, PFN2, CREG1, ADCY7, ABHD2, SET, RBM39, KNSTRN, NFE2L1, BBOX1, ERCC6L, CEBPD, NCOR1, SOX4, MYB, TP53BP2, DGAT2, MYL9, CCR5, OGFR, PCSK4, HNRNPA1, KCMF1, LIN7A,
PRIM2, NEDD1, DDX60, CAVIN3, SKAP2, DCAKD, ANKRD46, CAB39L, PERP, NIBAN2, TCF7L2, TMT1B, RPL22L1, SRPX2, E2F6, CLDN2, TOM1, TSPAN3, COMT, FBP1, PRKCE, RASA1, TM7SF2, IFIH1, RHOU,
MAP2K5, SP3, CRK, FSCN1, FDX1, TMT1A, FIGNL1, ESRRG, DTL, RPL10, CAPRIN1, SOAT1, TFAM, SLC19A1, PFKFB3, HUNK, MYO1C, PPP1R13B, PGPEP1, ERP27, LANCL1, DKK2, POLE4, SPP2, BET1,
MYL11, PIGQ, PLCB1, SLC1A1, LRAT, PPIB, DSC2, TSC1, NET1, MDM4, EPS8, ARPC1B, KDELR3, PTPRK, SMAD3, RXRG, TOP1, RARA, ANXA2, GCHFR, HSD17B12, EIF3B, POLG, TPP1, SCARB2,
RBBP6, NDUFS1, AOC1, AKT2, ADM, DNAI1, NEURL3, CHST13, PEDS1, ZNF644, BEX4, FAM149A, CTSA, FSHB, CREB3L2, ERO1B, MORC3, PSPC1, EXOSC5, NRBP2, NRG4, PXK, NT5C2, PPTC7, FPGS,
MTMR7, CDC50A, PRG4, PAN2, GBP6, CD55, CD68, CALM2, CDCA7, LPO, CSNK2A2, PBX1, TM4SF1, CHUK, GM2A, IL1A, ACACA, OPTN, SERINC3, SHMT2, AKR1A1, FLNB, FBN2, TTC3, DBN1,
SLC22A12, LIPG, DDX24, UPF2, ACAD11, PTBP2, HOXB6, RSU1, SLC17A2, NANS, LAD1, TTL, HABP2, TM6SF2, BICD2, PHKA2, ABHD12, SH3BP2, YPEL3, SLC7A11, IRS2, THBD, ACO1, DCK, FSTL1,
CCT5, MDH2, PEPD, SESN2, CFLAR, EDN1, IL18, PLAT, H2AX, SYCN, PRRG2, CTSW, HM13, ZNF106, IDH1, JAG1, TPRKB, TUBGCP2, RGS3, AMACR, PRDX5, BSG, ATP1B3, CTBS, DENND2B,
PLCL1, TRAK1, FGFR1OP2, SSB, CCNDBP1, CNKSR3, ULK2, GNG4, SHB, TLK2, UBE2V2, NME6, ATE1, INHBC, BRCC3, UGT2B28, LECT2, PTS, FMO4, GUSB, VDAC1, DCXR, HMBS, ISYNA1, ANP32A,
PRKACB, H2AZ1, CD8A, LOXL1, VTN, EIF4A2, PAK1, FAH, UGT1A9, SCNN1A, MAP2K6, MSH2, P2RY14, OAZ2, ITM2C, OTUD7B, PIAS2, SH3YL1, NDUFB3, GDE1, ERP44, TTC39A, DNAJC7, CUL5, DDX3Y,
BEX1, PLCD4, NUS1, AP3M1, S100A14, MGAT1, AMPD2, SPHK2, ECHDC3, ADAMTS2, LYSMD2, ALDH3A1, JAK1, MAP3K5, ERCC5, HDAC2, NCAPG2, PLS3, MED1, NOCT, RAMP1, GFRA1, GC, GPX3, ENO2,
SLC2A4, PLD1, TMSB4X, IHH, SLC25A25, SMC4, RRM2B, BCAR1, CYB5B, LAMA3, LAMA5, CXCL2, BAK1, LIPA, DLGAP4, CHCHD3, RPL7A, TCEAL9, MRPL17, CBX1, OS9, REST, PRSS2, RGS12, ARPC4,
SLC27A4, ROM1, AKTIP, ZNF292, COPB2, SPINT1, PRPF19, FAM110A, RASSF5, WWC1, DTNB, NAA16, NAGK, KTN1, PEX13, FNBP4, OAS1, TATDN2, LAP3, LRR1, EIF4EBP1, MAOA, CDKN2B, PAFAH1B1, DNAJB6,
KIF20B, IFITM1, ZBTB16, GREB1, GINS2, SERPINB2, SLC11A2, RGS5, AK2, SLC7A2, PPL, ANKRD1, EFEMP1, BACH1, RPS19, PA2G4, MDK, TCOF1, GFM1, STT3A, CGRRF1, CLPX, SNN, RUFY3, TRIM25
